ZNF598 (zinc finger protein 598, E3 ubiquitin ligase)
Homo sapiens, ChEA3 tissue library, brain

Content: genes co-expressed with the factor in samples of this tissue

Co-expressed genes (300):
TKT, RPS2, RPL28, KHSRP, RPS17, RPS16, RPL11, RPL10A, CTB-63M22.1, RPSA, HNRNPM, RPS26, PTBP1, PCBP1, RPL35, RPL22, RPL14, YBX1, FAU, FUS, RPL12, RPS21, RPL18, RPL7A, RPL38,
RPL6, NOP53, RPL37, FBL, CFL1, RPS10, RPS23, NACA, RPLP2, PABPC1, RPS13, HMGA1, RPL19, BTF3, RPL13, RALY, RANBP1, RPL30, ANP32B, RPL17, RP11-452G18.2, RPL32, RPL27, RPS15, EIF5A,
H1-10, RPL13A, RPL36, EIF4A1, RPS20, LSM4, RPS12, UBA52, RABL6, PHB2, OAZ1, RPS29, NME2, PPDPF, RPS8, TCF3, C1QBP, PPP1R14B, TMA7, GNB2, RP11-621K7.1, RPL8, NDUFS6, AC016739.2, HNRNPUL1,
RPL35A, SNRPA, RPL24, MTA1, HMGN1, AC010970.2, RPS9, UBE2I, SMARCD1, SLC25A6, CSNK1G2, ATXN2L, EEF2, LMNB2, RP11-36C20.1, RPL26, RPS6, SERF2, RPL37A, RPL4, SLC25A3, FAM110A, RPS12P5, RPS28, PCBP2,
AC090498.1, RPL31, HNRNPAB, IRX3, NUCLEOLIN, RP11-864N7.2, CTDNEP1, ZNF90, PFN1, SF3A1, RPS7, IGDCC3, SF3B4, AC018738.2, RPS24, AC006386.1, AC012005.1, LOC102724594, COX5A, RPL23, PABPN1, PRMT1, TYMS, SF3A2, RPL23AP42,
EEF1B2, GLRX5, MARCKSL1, ATP5F1AP2, RPL27A, ILF3, U2AF2, RAD9A, RPLP1, SRM, ECI1, PRELID1, SERBP1, TIMM13, RPL36A, LRRC75A, SDF4, URM1, GATC, PDCD5, RPL17-C18orf32, RPS5, METRN, RP11-314A20.1, WIZ,
BRI3, HINT1, ATF4, PRPF19, HNRNPD, TTYH1, MKNK2, RBM3, RPS25, EIF3CL, MRPL11, HES4, STAB1, NACA2, HES5, RPL41, VCP, HDGF, GNAI2, NACA4P, RPLP0, MZT2B, CORO1B, SMARCA4, IGF2BP1,
RP11-691N7.6, NME4, MLLT1, AC000089.3, HSF1, FOXP4, RPS4X, RCN1, VARS1, SZRD1, SRSF9, CDT1, SCRIB, RPL12P38, MIF, FGFBP3, RP11-234N17.1, SF1, RPLP0P2, RPS27, FSCN1, APH1A, PIGL, MGAT4B, RPL18A,
IDH2, MBD3, TUFM, CENPV, CTD-2287O16.1, PTMS, SNRPF, MCRIP1, RPS28P7, EIF5AL1, NDUFAF8, RPL13AP3, PRICKLE4, SORBS3, H3-3A, RPL3P4, YIPF2, DUT, RP3-476K8.4, MAGEF1, RPS19, ERP29, RNF126, MDK, GADD45GIP1,
SLC2A4RG, PDAP1, LMNB1, RPS18, RPL10, PIP4P1, EIF4H, ANAPC11, PPP4C, EIF3K, ALPL, TOMM6, MZT2A, ZNF428, JTB, ATP5F1E, RPL36AL, PSMD3, RACK1, RPS4XP22, CLTA, ANKRD19P, KDELR1, EIF3F, CBX1,
DAP, SURF4, REPIN1, CTD-2248H3.1, YBX3, HNRNPA3, SAFB, AP3D1, LAPTM4B, NELFE, POLR2E, RPL23A, RGMA, SNRPD1, RP11-290O12.1, SH3GL1, ZMYND19, COPRS, FASN, TRIM28, ADISSP, PTTG1IP, DTX4, COX7C, DDX54,
SNRPB, MIDN, EFNB1, NR2F2, RNPS1, ABHD17A, TMED9, H2AX, PSMD8, MSI1, PTMA, NDUFC2-KCTD14, ZFP36L1, AURKAIP1, CYC1, RPL5P3, SLC39A1, SLC2A1, LPCAT1, THOP1, EIF3J, BOLA2, PLEKHO1, POLR2L, EIF4G1
